Gene set: DENND4A
Species: Homo sapiens
Database: Harmonizome dataset Pathway Commons Protein-Protein Interactions
Description: DENN/MADD domain containing 4A.  (NCBI Entrez Gene Database, 10260)
Link: http://www.ncbi.nlm.nih.gov/gene/10260
Set type: interacting protein
Association: protein-protein associations from low-throughput or high-throughput protein-protein interaction data
Measurement: association by data aggregation

Genes (180):
ABLIM1 AFDN AGAP3 AKT1S1 AMPD2 ANKS1A ARAF ARHGEF2 BAD BAIAP2 BCAR1 BLTP3B BRAF C1QBP C1QTNF9 CAMKK1 CBL CCDC6 CDC25C CDC42EP1 CDK16 CDK17 CDK18 CEBPE CEP170
CEP170B CEP250 CGN CLASP1 CLASP2 CRTC1 CRTC2 CRTC3 CSNK1A1 CYFIP2 CYLD DCAF7 DDX6 DENND1A DENND4C DMTN DOCK11 EDC3 EIF4E2 EPB41L3 EXO1 FAM53C FOXO3 GAPVD1 GARRE1
GBF1 GIGYF1 GIGYF2 GRIP1 HDAC4 HDAC5 HDAC7 HGS HSPA8 INPP5F IRS2 IRS4 KIAA0930 KIAA1671 KIF1B KIF1C KIF23 KIF5B KLC1 KLC2 KLC3 KLC4 KSR1 LARP1 LIMA1
LMO7 LSR LUZP1 MAP2K1 MAP2K2 MAP3K2 MARK1 MARK2 MARK3 MAST2 MAST3 MTMR12 MTREX NADK NAV1 NCKAP1 NCKIPSD NELFA NELFB NF1 OSBPL3 PAK4 PARD3 PARP8 PCBD1
PDZD11 PFKFB2 PHLDB2 PI4KB PIK3C2A PKP2 PLEKHA5 PLEKHA7 PPFIA1 PPFIBP1 PPM1H PPP2R5D PRKCI PTPN13 PTPN14 PUM1 R3HDM1 R3HDM2 RAB11FIP1 RAB11FIP2 RABEP1 RAF1 RALGPS2 RAPGEF6 RASAL2
RASSF8 REEP1 REEP4 RICTOR RTKN SACK1B SAMD4A SAMD4B SERTAD1 SH3PXD2A SH3RF1 SH3RF3 SHKBP1 SHROOM2 SHROOM3 SIPA1L2 SIPA1L3 SLC25A6 SORBS1 SORBS2 SRGAP2 STAM STK3 TANC2 TBC1D1
TBC1D22A TBC1D22B TBC1D4 TBC1D5 TIAM1 TLX3 TP53BP2 TP73 TPD52L1 TRIM32 TRIP11 TSC1 TSC2 TTC28 UBC USP54 USP8 VAMP8 VIPAS39 VPS33B WDR62 WNK1 YWHAB YWHAE YWHAG
YWHAH YWHAQ YWHAZ ZCCHC8 ZFP36L2
